Toxoplasmosis
Rattus norvegicus, miEAA, KEGG mature

microRNAs (24):
rno-miR-1-3p, rno-miR-124-3p, rno-miR-133a-3p, rno-miR-144-3p, rno-miR-146a-5p, rno-miR-15b-5p, rno-miR-16-5p, rno-miR-17-5p, rno-miR-181c-5p, rno-miR-199a-5p, rno-miR-200a-3p, rno-miR-21-5p, rno-miR-24-3p, rno-miR-27a-3p, rno-miR-290, rno-miR-29a-3p, rno-miR-29b-3p, rno-miR-30e-5p, rno-miR-344b-1-3p, rno-miR-34a-5p, rno-miR-350, rno-miR-351-3p, rno-miR-98-5p, rno-miR-9a-5p
